2-chloro-N-(6-cyanopyridin-3-yl)propanamide
Homo sapiens, DSigDB

Evidence: ChEMBL activity

Targets (1):
- MTOR (mechanistic target of rapamycin kinase)
